Organism: Xenopus tropicalis
Source: Gene Ontology annotations
Aspect: cellular component
Evidence codes: IBA biological aspect of ancestor; IEA electronic annotation

Genes annotated directly (4):
- naa10: part of, IEA; IBA
- naa15: part of, IBA
- naa16: part of, IBA
- naa50 (N(alpha)-acetyltransferase 50, NatE catalytic subunit): part of, IBA

GO term: NatA complex
A conserved complex that catalyzes the transfer of an acetyl group to an N-terminal Ser, Ala, Gly, or Thr residue of a protein acceptor molecule. In Saccharomyces the complex includes Nat1p and Ard1p, and may contain additional proteins.
Identifier: GO:0031415
Synonyms: N-terminal acetyltransferase A complex
Parent terms: is a N-terminal protein acetyltransferase complex
